Pathway: FGFR3 ligand binding and activation
Species: Rattus norvegicus
Database: Reactome, Enrichment Map gene sets
Identifier: 10184879
Note: members projected from human orthologs

Genes (13):
- Fgf8 (fibroblast growth factor 8)
- Fgf1 (fibroblast growth factor 1)
- Fgf2 (fibroblast growth factor 2)
- Fgf5 (fibroblast growth factor 5)
- Fgf9 (fibroblast growth factor 9)
- Fgf18 (fibroblast growth factor 18)
- Fgf16 (fibroblast growth factor 16)
- Fgf4 (fibroblast growth factor 4)
- Fgf20 (fibroblast growth factor 20)
- Galnt3 (polypeptide N-acetylgalactosaminyltransferase 3)
- Fgf17 (fibroblast growth factor 17)
- Fgf23 (fibroblast growth factor 23)
- Fgfr3 (fibroblast growth factor receptor 3)
